# Lymph Node-t Cell

Organism: Homo sapiens
Source: Enrichr library Tabula Sapiens
Set type: marker genes of a cell type
Resource: https://tabula-sapiens-portal.ds.czbiohub.org/

Genes (100):
- B2M (beta-2-microglobulin)
- BTG1 (BTG anti-proliferation factor 1)
- CD69 (CD69 molecule)
- CXCR4 (C-X-C motif chemokine receptor 4)
- EEF1A1 (eukaryotic translation elongation factor 1 alpha 1)
- EEF1B2 (eukaryotic translation elongation factor 1 beta 2)
- EIF1 (eukaryotic translation initiation factor 1)
- FAU (FAU ubiquitin like and ribosomal protein S30 fusion)
- FOS (Fos proto-oncogene, AP-1 transcription factor subunit)
- FTH1 (ferritin heavy chain 1)
- FTL (ferritin light chain)
- H3-3B (H3.3 histone B)
- HSP90AA1 (heat shock protein 90 alpha family class A member 1)
- IL7R (interleukin 7 receptor)
- JUN (Jun proto-oncogene, AP-1 transcription factor subunit)
- JUND (JunD proto-oncogene, AP-1 transcription factor subunit)
- KLF2 (KLF transcription factor 2)
- KLF6 (KLF transcription factor 6)
- MT-ATP6 (mitochondrially encoded ATP synthase 6)
- MT-CO1 (mitochondrially encoded cytochrome c oxidase I)
- MT-CO2 (mitochondrially encoded cytochrome c oxidase II)
- MT-CO3 (mitochondrially encoded cytochrome c oxidase III)
- MT-CYB (mitochondrially encoded cytochrome b)
- MT-ND3 (mitochondrially encoded NADH dehydrogenase 3)
- MT-ND4 (mitochondrially encoded NADH dehydrogenase 4)
- NACA (nascent polypeptide associated complex subunit alpha)
- NFKBIA (NFKB inhibitor alpha)
- PTMA (prothymosin alpha)
- RACK1 (receptor for activated C kinase 1)
- RPL10A (ribosomal protein L10a)
- RPL11 (ribosomal protein L11)
- RPL12 (ribosomal protein L12)
- RPL13A (ribosomal protein L13a)
- RPL14 (ribosomal protein L14)
- RPL15 (ribosomal protein L15)
- RPL18 (ribosomal protein L18)
- RPL18A (ribosomal protein L18a)
- RPL19 (ribosomal protein L19)
- RPL21 (ribosomal protein L21)
- RPL23A (ribosomal protein L23a)
- RPL26 (ribosomal protein L26)
- RPL27 (ribosomal protein L27)
- RPL27A (ribosomal protein L27a)
- RPL28 (ribosomal protein L28)
- RPL29 (ribosomal protein L29)
- RPL3 (ribosomal protein L3)
- RPL30 (ribosomal protein L30)
- RPL32 (ribosomal protein L32)
- RPL34 (ribosomal protein L34)
- RPL35 (ribosomal protein L35)
- RPL35A (ribosomal protein L35a)
- RPL36 (ribosomal protein L36)
- RPL37 (ribosomal protein L37)
- RPL37A (ribosomal protein L37a)
- RPL38 (ribosomal protein L38)
- RPL39 (ribosomal protein L39)
- RPL41 (ribosomal protein L41)
- RPL5 (ribosomal protein L5)
- RPL6 (ribosomal protein L6)
- RPL7A (ribosomal protein L7a)
- RPL8 (ribosomal protein L8)
- RPL9 (ribosomal protein L9)
- RPLP0 (ribosomal protein lateral stalk subunit P0)
- RPLP1 (ribosomal protein lateral stalk subunit P1)
- RPLP2 (ribosomal protein lateral stalk subunit P2)
- RPS11 (ribosomal protein S11)
- RPS13 (ribosomal protein S13)
- RPS14 (ribosomal protein S14)
- RPS15 (ribosomal protein S15)
- RPS15A (ribosomal protein S15a)
- RPS16 (ribosomal protein S16)
- RPS18 (ribosomal protein S18)
- RPS19 (ribosomal protein S19)
- RPS2 (ribosomal protein S2)
- RPS20 (ribosomal protein S20)
- RPS21 (ribosomal protein S21)
- RPS23 (ribosomal protein S23)
- RPS24 (ribosomal protein S24)
- RPS25 (ribosomal protein S25)
- RPS27 (ribosomal protein S27)
- RPS27A (ribosomal protein S27a)
- RPS28 (ribosomal protein S28)
- RPS29 (ribosomal protein S29)
- RPS3 (ribosomal protein S3)
- RPS3A (ribosomal protein S3A)
- RPS4X (ribosomal protein S4 X-linked)
- RPS5 (ribosomal protein S5)
- RPS6 (ribosomal protein S6)
- RPS7 (ribosomal protein S7)
- RPS8 (ribosomal protein S8)
- RPS9 (ribosomal protein S9)
- RPSA (ribosomal protein SA)
- SRGN (serglycin)
- TMSB10 (thymosin beta 10)
- TMSB4X (thymosin beta 4 X-linked)
- TPT1 (tumor protein, translationally-controlled 1)
- TSC22D3 (TSC22 domain family member 3)
- TXNIP (thioredoxin interacting protein)
- UBA52 (ubiquitin A-52 residue ribosomal protein fusion product 1)
- ZFP36L2 (ZFP36 like 2 zinc finger CCCH-type)
